DG(20:3n6/0:0/18:3n3)
Homo sapiens, Harmonizome dataset HMDB Metabolites of Enzymes

Link: http://www.hmdb.ca/metabolites/HMDB56326
Set type: metabolite
Association: protein-metabolite associations by manual literature curation
Measurement: association by literature curation

Genes (108):
- AGK (acylglycerol kinase)
- AKAP13 (A-kinase anchoring protein 13)
- ARAF (A-Raf proto-oncogene, serine/threonine kinase)
- ARHGAP29 (Rho GTPase activating protein 29)
- ARHGAP45 (Rho GTPase activating protein 45)
- ARHGEF2 (Rho/Rac guanine nucleotide exchange factor 2)
- ARHGEF28 (Rho guanine nucleotide exchange factor 28)
- AWAT1 (acyl-CoA wax alcohol acyltransferase 1)
- AWAT2 (acyl-CoA wax alcohol acyltransferase 2)
- BRAF (B-Raf proto-oncogene, serine/threonine kinase)
- CDC42BPA (CDC42 binding protein kinase alpha)
- CDC42BPB (CDC42 binding protein kinase beta)
- CDC42BPG (CDC42 binding protein kinase gamma)
- CDIPT (CDP-diacylglycerol--inositol 3-phosphatidyltransferase)
- CDS1 (CDP-diacylglycerol synthase 1)
- CDS2 (CDP-diacylglycerol synthase 2)
- CEL (carboxyl ester lipase)
- CHPT1 (choline phosphotransferase 1)
- CIT (citron rho-interacting serine/threonine kinase)
- DAGLA (diacylglycerol lipase alpha)
- DAGLB (diacylglycerol lipase beta)
- DEF8 (differentially expressed in FDCP 8 homolog)
- DGAT1 (diacylglycerol O-acyltransferase 1)
- DGAT2 (diacylglycerol O-acyltransferase 2)
- DGAT2L6 (diacylglycerol O-acyltransferase 2 like 6)
- DGKA (diacylglycerol kinase alpha)
- DGKB (diacylglycerol kinase beta)
- DGKD (diacylglycerol kinase delta)
- DGKE (diacylglycerol kinase epsilon)
- DGKG (diacylglycerol kinase gamma)
- DGKH (diacylglycerol kinase eta)
- DGKI (diacylglycerol kinase iota)
- DGKK (diacylglycerol kinase kappa)
- DGKQ (diacylglycerol kinase theta)
- GAL3ST1 (galactose-3-O-sulfotransferase 1)
- GMIP (GEM interacting protein)
- KSR1 (kinase suppressor of ras 1)
- KSR2 (kinase suppressor of ras 2)
- LIPC (lipase C, hepatic type)
- LIPE (lipase E, hormone sensitive type)
- LIPF (lipase F, gastric type)
- LIPG (lipase G, endothelial type)
- LPL (lipoprotein lipase)
- MOGAT1 (monoacylglycerol O-acyltransferase 1)
- MOGAT2 (monoacylglycerol O-acyltransferase 2)
- MOGAT3 (monoacylglycerol O-acyltransferase 3)
- MYO9B (myosin IXB)
- PCYT1A (phosphate cytidylyltransferase 1A, choline)
- PGS1 (phosphatidylglycerophosphate synthase 1)
- PITPNM1 (phosphatidylinositol transfer protein membrane associated 1)
- PLCB1 (phospholipase C beta 1)
- PLCB2 (phospholipase C beta 2)
- PLCB3 (phospholipase C beta 3)
- PLCB4 (phospholipase C beta 4)
- PLCD1 (phospholipase C delta 1)
- PLCD3 (phospholipase C delta 3)
- PLCD4 (phospholipase C delta 4)
- PLCE1 (phospholipase C epsilon 1)
- PLCG1 (phospholipase C gamma 1)
- PLCG2 (phospholipase C gamma 2)
- PLCH1 (phospholipase C eta 1)
- PLCH2 (phospholipase C eta 2)
- PLCZ1 (phospholipase C zeta 1)
- PLEKHM1 (pleckstrin homology and RUN domain containing M1)
- PLEKHM3 (pleckstrin homology domain containing M3)
- PLPP1 (phospholipid phosphatase 1)
- PLPP2 (phospholipid phosphatase 2)
- PLPP3 (phospholipid phosphatase 3)
- PNLIP (pancreatic lipase)
- PNLIPRP1 (pancreatic lipase related protein 1)
- PNLIPRP2 (pancreatic lipase related protein 2 (gene/pseudogene))
- PNLIPRP3 (pancreatic lipase related protein 3)
- PNPLA2 (patatin like domain 2, triacylglycerol lipase)
- PNPLA3 (patatin like domain 3, 1-acylglycerol-3-phosphate O-acyltransferase)
- PNPLA4 (patatin like domain 4, phospholipase and triacylglycerol lipase)
- PRKCA (protein kinase C alpha)
- PRKCB (protein kinase C beta)
- PRKCD (protein kinase C delta)
- PRKCE (protein kinase C epsilon)
- PRKCG (protein kinase C gamma)
- PRKCH (protein kinase C eta)
- PRKCI (protein kinase C iota)
- PRKCQ (protein kinase C theta)
- PRKCZ (protein kinase C zeta)
- PRKD1 (protein kinase D1)
- PRKD2 (protein kinase D2)
- PRKD3 (protein kinase D3)
- RAF1 (Raf-1 proto-oncogene, serine/threonine kinase)
- RAPGEF2 (Rap guanine nucleotide exchange factor 2)
- RASGRP1 (RAS guanyl releasing protein 1)
- RASGRP2 (RAS guanyl releasing protein 2)
- RASGRP4 (RAS guanyl releasing protein 4)
- RASSF1 (Ras association domain family member 1)
- ROCK1 (Rho associated coiled-coil containing protein kinase 1)
- ROCK2 (Rho associated coiled-coil containing protein kinase 2)
- SGMS1 (sphingomyelin synthase 1)
- SGMS2 (sphingomyelin synthase 2)
- SLC27A1 (solute carrier family 27 member 1)
- STAC3 (SH3 and cysteine rich domain 3)
- TNS2 (tensin 2)
- TRPC3 (transient receptor potential cation channel subfamily C member 3)
- TRPC6 (transient receptor potential cation channel subfamily C member 6)
- TRPC7 (transient receptor potential cation channel subfamily C member 7)
- UNC13A (unc-13 homolog A)
- UNC13B (unc-13 homolog B)
- UNC13C (unc-13 homolog C)
- VAV2 (vav guanine nucleotide exchange factor 2)
- VAV3 (vav guanine nucleotide exchange factor 3)
